# Breast_Reyal05_3373genesSuppTable2SuppTable2

Organism: Homo sapiens
Source: GeneSigDB
Tissue: Breast
Study organism: Human
Platform: Affymetrix human genome U133 (HG-U133A and HG-133B)
Source paper: PMID 15735024, SuppTable21

Table 2: Complete list of genes for which the TC score is above the threshold for the transcription correlation map of 130 invasive ductal breast carcinomas.

Genes (3264):
E2F4, TRIM11, CHCHD7, TMOD3, ZNF431, RCCD1, SEL1L, SEC61G, AC025263.3, XPNPEP3, UNKL, NOL11, SLC35H1, CCNQ, NCOR1, TREX1, WDR46, ZFP3, FKBP15, PIGQ, RPL36AL, ADAT1, UBQLN1, TMEM67, ERLIN2,
ARMC6, PPP2R5D, GSTM4, TCP1, BCAR3, P4HA1, CRTC3, ZNF48, KIR3DL2, DAZAP2, FLVCR1, COQ4, PTPN2, DAG1, RANGAP1, PPIP5K2, TAOK2, VAC14, HELZ, SKIC2, MMP9, CTTN, C16orf89, FAM89B, AP1B1,
B3GAT3, ZNF232, TRIR, BBOF1, PJA2, POLD3, COIL, ZCCHC10, RNF167, PHF23, TMEM94, THUMPD1, FDX1, GLYR1, KCTD21, GINM1, CBX4, CIRBP, RB1CC1, TUSC2, MFN1, NABP2, UBL4A, LRP11, TYW2,
CORO1B, NAA40, RASSF7, KRTAP4-3, ZBTB7B, CDC7, CBX6, FTSJ3, ZNF440, PEBP1, HYCC2, PLAAT3, MRPS12, SPINT2, PPP1CC, MANBAL, PLEC, SULT1A2, TUBD1, LETM1, ORAI1, DGCR8, SPINT1, PHOSPHO2, DAP3,
MRPL47, ZNF292, CBX1, KATNB1, ZNF480, UTP23, TCHP, PHKG2, TMEM54, ZNF579, OPLAH, CHMP4B, GNPTG, TAF11, RAB5C, NCOA7, TAB1, KATNIP, SLC35A4, SLC25A1, NFAT5, TRAPPC9, PRKAR2A, TNFRSF10C, EPB41L1,
ZBTB43, TMEM68, ARHGEF18, TMEM134, NCKIPSD, MICALL1, TCEAL8, FBXL2, ZNF211, AIM2, DPM2, RNFT1, FDXR, KARS1, NDUFS6, SLC37A4, RP5-862P8.2, PRDX3, UBXN2B, FBXW5, STAT3, MRPL34, TMED5, TERF1, YJU2B,
ZBTB5, ATXN7L3, DCTPP1, SACK1H, PCDHB7, MSANTD4, TWSG1, TAB2, EBPL, MFAP1, SLC7A1, FXR1, KGD4, TUBG1, APEH, ZNF528, KLHL28, PSMA6, SUMF2, EPPK1, CCDC142, ARHGAP29, PDHB, NDUFA3, KLC2,
HYOU1, PSPH, MRPS31, PAPOLA, EDEM3, PHF12, MAPKAPK2, AP1G2, JPT1, PPP2CA, MESD, TP53RK, SRP72, ZNF747, H2BC9, FXR2, MRFAP1L1, INTS8, NUP58, TBC1D9B, ZSCAN32, ZNF746, UBE4B, H1-6, HGSNAT,
GRPEL1, KLF10, TNNI3K, PTCRA, NEURL4, UGDH, FOS, POLG2, BTBD6, SCOC, VPS28, CCT2, TNFRSF10A, SWT1, ZDHHC6, PRR14, SGSM3, POP5, CBY1, RAB11FIP3, DYNC1LI1, NECTIN4, FNDC3A, SCAMP3, LINC00467,
LRRC59, TRMT5, BTD, PSME4, NAPRT, LNX2, KLC4, DDX42, TCFL5, EDEM2, HAUS1, DIS3L, SQLE, SLC27A4, TSPO, WDR47, EP300, PRPF4, CIT, STX6, LEPROTL1, IP6K1, KRT37, RPAP3, SOX10,
SBF1, VAPB, CLTC, TMEM50B, BAD, MRPS18C, C17orf58, SEMA3B, BHLHE40, AC051642.1, KDM4A, CISH, SHC1, CCDC15, PNKD, ZNF682, PARN, TBC1D23, Y_RNA, XBP1, TMEM208, PSMD12, PRRC1, CTD-2192J16.17, USP19,
CCDC47, NUDT1, ARMCX3, POLR2C, ACD, USP35, TBC1D31, PRMT5, SEC22C, VWA1, TP53I13, DR1, KLHDC3, CYB561D2, B4GALT3, HEATR1, WDR97, IARS2, GGPS1, CDC40, HSPA1B, TMBIM4, EIF2B1, CYRIB, ZNF263,
EZH1, ATP5MJ, USP32, CASKIN2, RPL19, MSANTD2, TSLIG1, PPM1D, IPO7, DHX58, ATL2, FAM76B, PLCB3, ALKBH8, TEX264, DYNLT2B, RBM4, OSTM1, ZNF329, PAXX, DUS1L, WWP2, RAB31, RNASEH2A, TM7SF3,
NKAP, ADSL, FBXL19, NICN1, RPS6KC1, VPS13B, CLU, PERP, EIF3J, MUTYH, INTS9, JMJD6, RP11-263K19.6, USP47, CNN3, LNPEP, ATP5MF, UBR3, C2CD2L, DOCK5, ATP6V1H, NUDT12, IFNA5, CAPN9, ENAH,
ATP5F1D, DDX52, SBF2, MCL1, GON7, SCAP, AC040173.1, CHD1L, L3MBTL3, TRMT10C, PNN, PDE12, FBXO17, H3C3, NOSTRIN, GRK6, PRKDC, KRTCAP2, ITM2B, CCT3, ANGEL2, MTCL2, GNL3, DNAJC5, ACBD3,
AGO3, SDF2, SUCLA2, IRF6, DNASE2, UBE2L3, CMTM6, PRKACB, APMAP, NDUFAF6, NDUFA6, TBC1D13, EEF1A2, TMF1, DESI2, SIPA1L2, ASCC2, ENTPD4, MTUS1, MRPL54, IFT70A, IRF7, DYNC2I2, AC139495.1, AGPAT2,
C1QBP, HAGH, GNPNAT1, TELO2, AIG1, KRT13, REEP6, DPH2, COG8, ELMOD2, LAIR2, CD151, CAPNS1, ALKBH1, COMT, PRG4, GNS, SIL1, FBXL15, PARP1, TRAPPC2L, DENND6A, STYX, ZNF136, KREMEN1,
RBM18, VPS11, TMEM87A, SMAD2, ARHGDIA, RBSN, LOXL1, GSTM3, CIAO2B, PYM1, PTEN, ZNF12, DLST, FUNDC2, GRB7, BRD7, TOR3A, NUFIP2, FBRSL1, ALPI, CTNND1, LTV1, SMAD1, RNF213, GPRASP1,
DCN, ANP32E, RRP15, DCTN5, ABCD1, GNL3L, ZNF419, NME3, DECR2, CRAMP1, CFAP20, GDPD3, ZNF135, PRPF8, PRP4K, OR1A1, BAG4, ALDH6A1, LPAR2, SMARCA5, ALG1, LGALS3BP, CDK12, TXNDC12, PARP10,
CCDC51, SUPT6H, PCDHB12, SLC38A10, DDX21, TFAP2A, YDJC, UTP4, ZNF260, INTS7, PPIL3, SEC61A1, XRCC6, EBNA1BP2, PRPSAP1, BRAP, LAMP1, COQ8B, MRPL10, KANSL1, OSBPL7, B3GALNT2, TSPYL1, INTS2, TM4SF1,
EIF3C, RAD54B, MTF2, BEX2, ZG16B, KDM2A, ZNF776, SLC38A1, LACC1, HINFP, RHOT2, BBS1, SBNO2, H2BC4, CHD1, SLC75A1, KLHL42, ZMAT1, TMEM63B, MED30, CCDC14, RNF41, CHMP1A, SUDS3, SNX6,
TMEM263, MECR, MCM4, APBA3, GDE1, OTUD6B, RUNDC1, ITFG1, CLDN12, RMP64, RRM2B, CKS1B, MAP3K11, MRPL13, SLC7A2, SYPL1, RBX1, TMEM229B, MAN2A1, LPCAT1, AKTIP, REX1BD, LRRC14, RPF2, LATS1,
WRN, CROT, MIOS, GPSM3, MAPK6, TNRC6A, FIBP, ACO2, IGSF8, LYPLA2, FNBP1L, ARMCX5, ZNF233, FBXO11, SRA1, VEGFB, SURF4, FAM117B, PSMA7, MRPS18A, TRMT1L, MPHOSPH9, TNFAIP1, TNKS, NCOA5,
OAS3, ORMDL2, MACIR, TLK2, KIAA0513, DRC3, PPP2R5B, PAF1, POLDIP2, UBQLN3, MAPKAPK3, CENATAC, SHANK2, BEX3, AC011322.4, TXNDC15, TSR2, LYSET, SIGIRR, UFM1, OMD, ACTG1, TPD52, IFNA10, CREB3L4,
CIAPIN1, MLX, ARHGAP5, NDUFA1, PFDN2, RBM6, RSF1, SLC71A1, PARP9, LSM7, IPO13, NF2, AATF, NFX1, AGGF1, RNF11, FAM50A, SF3A3, CSNK1G1, DCTN6, WDR81, GOSR1, NDUFAF4, MAFG, SF3B4,
TMEM167B, TRAF5, CDC6, VPS37C, BAZ1A, PITHD1, SEMA4A, BCL10, GNPAT, VPS29, ATF4, SLC5A6, EPRS1, NSD3, H4C4, RNMT, TAPBP, HOXC9, URM1, HOXB4, LRRCC1, ELAPOR1, VPS9D1, COA8, USP21,
SMARCC1, CLEC7A, SGO2, NEDD4, OGN, HEBP2, AP1G1, FLOT2, CBLL1, HSF1, GOLGA5, CDYL, POR, MPP2, BDP1, TBC1D9, CSPP1, LRP10, CACUL1, S100A12, MIR1226, SETDB1, PAK2, TAOK1, RNH1,
MAPRE1, STK38L, ERI2, PBXIP1, TBX1, C19orf25, MTCL1, EFR3A, RIOK1, SH2B1, PRMT9, MTERF3, NPEPPS, ZNF598, THSD1, MTREX, APH1A, C2orf69, IFT38, ZNF418, AMIGO2, RIT1, NEK3, PDS5A, DCAF5,
ZBTB4, UBE2K, LSM1, NEO1, CHTF18, MIDEAS, CABIN1, SLC25A44, CTR9, NCBP2, ZNF264, DPP8, MIEN1, TUBA1A, KIF14, USP3, KLHDC9, MED8, CDC123, ZNF224, DGAT1, UQCRB, GRHL2, ECM2, SLC39A1,
HLA-B, UBE2I, TULP4, HAUS4, ZFYVE19, NOP2, JOSD1, NUDT5, POLR2I, GAB2, REPS1, TRMT112, FZD3, SPATA20, MAML2, GPR137C, PYGO2, RHOA, BOLA1, BANP, NUP93, PHB2, SET, NDUFV1, H1-2,
GNA13, CUL7, RAI1, DDX55, CENPM, NFE2L1, ERP29, POLR2H, CNIH1, GSS, STIP1, SRPK2, FCMR, TSEN15, BST2, COQ3, SPG7, SAAL1, SETDB2, PGRMC1, ANKRD54, UNC50, EMC2, PAM16, CLGN,
DSCC1, TOP2A, PPP4C, RPL18A, CYLD, MXD3, HOXA5, UBXN8, CNIH4, PIEZO1, MOAP1, ACBD5, EPS15, SLC24A1, SOS2, KIR2DS4, RPL7L1, ZNF691, FGD6, STK11, SNRPB2, GTF2E2, CCDC90B, SREBF2, ARFGAP1,
BCAS3, TTPAL, DPP3, NDUFAF3, SPAG5, DECR1, CELSR3, Z83844.2, ECI1, NDUFA12, ROCK1, MNT, MTFR1L, VPS26A, GIMAP5, GTF2IRD1, ACSF3, KCTD18, UFL1, C11orf68, FIG4, RCBTB2, BLOC1S4, KIR2DL4, H3C7,
MCM9, SKA2, NAA20, NDUFC1, ADCY6, ARPC3, RPP40, CYP2R1, DNAH14, DOC2A, IFIT1, SNTA1, NUDT14, PIP5K1C, APTX, GLB1, TRIM13, SPTBN2, ANO9, AHCY, PSMB9, MAP3K1, MMP3, METTL9, TMEM14C,
ALG8, GTF3C2, CCT4, SLC33A2, GNG5, DVL2, MLST8, PGAP3, IK, MRPS26, SRC, CKB, PTAFR, NSUN2, LTAP1, DHX38, AAMDC, SNORA48, MAP3K3, TMEM219, CCNO, RBM12, PROSER1, MCCC2, DNAL4,
HARS1, RFT1, KNSTRN, TMEM214, ATP6V1C1, ADNP, SMARCC2, CLN3, ANGEL1, H3C4, IQCB1, MRPL42, OTUB1, MOSMO, LMF1, ZNF607, TUBB, H1-3, CEP76, LAD1, ZBTB9, PFDN5, MRPL20, TMC6, SNRNP27,
SRSF8, CHURC1, CPSF2, ABHD17A, EPM2AIP1, SLC35B3, LMF2, ISCU, SULT1A4, MYDGF, ZNF439, ATAD3A, EPHX2, TLCD1, CHTF8, RPL9P7, AP2S1, DDX19A, GPATCH4, KLHL11, ALDOA, DPF2, CBFB, GIT2, ZNF594,
ENTREP3, TMEM216, WASF1, CAMTA2, AZIN1, CEBPB, LEO1, USP5, NEDD1, SPATA17, TMEM41A, PIK3C2B, RNF114, CEP350, MAGEA12, DAAM1, ODC1, WIPF2, CREG1, RRM2, WHR1B, EPS8L2, NUDT16L1, ZNF326, DHX16,
PPIL4, STEAP1, SGSH, SNORA44, FAM177A1, SNAP29, IMPA1, EHMT2, IFNA16, SUSD3, LRRFIP2, PTPN11, ITFG2, SLC2A10, ARG2, TSLIG3C, ORMDL3, SHPRH, NOL3, COPS5, ZNF43, CTNNBIP1, TMED10, PPP1R3B, VPS45,
MGST2, CASP8, RPTOR, PTDSS1, ROMO1, UBE2W, DNPH1, DEGS1, AC069214.1, UBA52, STX16, ZRANB1, AMFR, UBFD1, ELOB, CARS2, KATNA1, NAT9, RPS6KB2, PEX14, ACOX1, SPAG4, HOXB5, MED16, PCMT1,
BCL7C, HOXA10, RNF2, ABCE1, SAT2, ZNF319, BIN3, PSMB8, TMEM186, ARMC10, GTF3C6, PRDX5, TARS2, NTAQ1, FAM204A, LMAN2, STRADA, TMEM80, ARIH1, KNTC1, TTI2, ZMYM6, BNIP3L, SASH1, ABCC10,
LRRC47, DDB1, YTHDF3, KIFC2, DHX29, GLE1, TOMM40L, EIF2S1, RPL7, IFI16, PIGS, CD164, NUBP1, PTK2, NAA25, GIMAP6, ST13, RRN3, SLC25A22, RPS21, ATP5PD, TXNDC16, COPE, ANKRD49, IRAK1,
UBR2, CCNE2, MICU2, BPNT1, AC006978.6, DTL, SLC20A2, DCAF13, ATOSA, DDX27, PPP1R35, CLCN2, TOMM70, EFNA3, HRAS, FASN, PQBP1, FAM222B, EIF2B2, RBBP9, USPL1, ARL6IP1, ZFP1, TIGD5, PPM1E,
FOXP4, NDUFB6, IFT43, ARPP19, MRPL46, PDCD6IP, CHMP7, NADK, NDUFB3, TTI1, SAP30BP, GOLGA7, MROH6, ZDHHC5, NUP85, SMS, NUDCD1, CDC37, GTF3C1, KLHDC8B, SMPD4, ZNF785, SLC6A8, BLTP3B, JAK1,
AL096870.1, SPSB3, DUSP10, ZNF223, INIP, SPAG1, EXOC8, CHMP4C, ZNF273, FBXL4, JUP, ZNF227, USP31, C11orf24, PTRH2, SLC30A7, YTHDF2, DNAAF2, PRELID1, BPNT2, ABCD4, SRSF4, ECD, PPP2R5E, WRAP53,
PGP, MIA3, KB-1183D5.9, SKIL, UNC119, IRF2BP2, PSMC5, MVP, SEC62, WDR26, DRG2, STAMBPL1, CDK11A, ILF3, ENGASE, TAF2, FASTKD3, GID4, TMEM101, IFNA14, RPS27A, UBE2C, AGO2, RARG, ZNF586,
CPSF4, FAHD1, SNRPC, PCGF1, MRPL49, CRKL, TOGARAM1, CHD7, MTRR, ARFRP1, MAZ, WDR83, ERI3, BZW1, KRT34, TRAPPC5, EIF4G2, ELMO2, ATRN, SDHC, PARP3, NOC4L, BRMS1L, HSD3B7, ZNF202,
RAB1B, PSKH1, XRN1, FAM217B, PARK7, CMPK2, MAGEA3, BOP1, IFNGR1, SLC7A6OS, ARMC1, LMAN1, AHCYL1, MT1P3, POP1, ACACA, SNORA64, FGD3, PMM2, TBCB, DNAAF4, SYVN1, SNX16, CSTB, NCSTN,
SOCS4, SCMH1, H2BC12, ZNF304, PIP5K1A, TAF4, ARHGEF2, NACA4P, FAM20B, C1orf56, PPP2R5A, LAMA5, FSAF1, VIRMA, SETD9, FEN1, DNAJA2, NEMF, SEPTIN9, ITGA6, CGGBP1, YAP1, U6, ZBTB11, GTF2E1,
CDCA3, ZCCHC8, H2AC14, ADCY9, RP11-1198D22.1, SMIM5, TMEM176A, TCF12, RBM47, ZFP90, ERBB3, ULBP2, DALRD3, RPS19BP1, ELOVL1, TXNDC9, TUBE1, CELSR2, TMEM115, RECQL4, RTN4R, HDHD2, CYP2A7, RNF170, SGSM2,
GBP2, SLC39A14, S100PBP, RAB22A, RBM10, XPO5, INTS14, ADD1, TOR1AIP1, MIR1229, SNORA28, XPO4, LAMTOR2, MRPS27, USF3, ASH1L, SMARCE1, EVI5, CNOT9, ZBTB33, TMEM9B, PHB1, UBA3, ZNF639, NSUN5,
UBR5, SCRIB, COPRS, EEF1E1, NAPG, MEMO1, SF3B2, CNOT2, CD69, TANC2, MIEF1, RNF135, PAGR1, ASH2L, METTL16, LTA4H, SREBF1, TRAF2, MVD, DYNLT1, MRGBP, NSRP1, URB2, SGPL1, PITPNA,
MGRN1, DNA2, CIPC, POLR3F, MIPEP, DDX10, MKRN1, H2AC19, POMGNT2, RALGPS2, TMEM191A, SPTLC2, SYT17, CEP95, POLR2G, KRTAP4-6, HBG2, SPHAR, NIPAL3, RARS2, TAP2, HDHD3, IDH3G, FUCA2, FHOD1,
HMGN2, SPARC, KLHL18, C18orf32, AC068353.1, ECSIT, VAT1, DRAP1, MARF1, PDXDC1, TUFT1, FAM8A1, JAML, AC084031.1, PIGU, SMIM7, UBE2D2, AIP, EXOSC4, PPP1CA, TRAF3, ANKRD22, PPIP5K1, TATDN1, RGS11,
FPGS, ALG3, MCCC1, CERS2, RAB11A, MTOR, MED10, RHOT1, ARHGAP17, NSMCE2, BROX, MIF4GD, CYB561A3, ATRAID, PDP1, EME1, NME1-NME2, PEF1, IFT80, RPAIN, SPIDR, TTC8, PPP4R1, RNF139, COX8A,
DVL1, ZNF207, ZW10, IKBKG, MAF1, ZNF550, CDR2L, PTMS, LPIN1, TBL3, RTN4IP1, ACOT2, CFAP69, VPS4A, HLA-DPA1, COMMD2, ATF7, TEAD1, ARMC7, PHAF1, H2BC5, METTL26, SCGB2A2, NOL10, CHRAC1,
HEATR3, SIRT7, PHF11, CDK5RAP1, LRRC37B, F11R, EFL1, BBS4, RPN1, SMCP, LILRP2, TRPC4AP, EHD1, PFDN1, TRIAP1, POGLUT3, DBN1, SYNGR2, EDC4, LRATD2, AC003029.1, ROCK2, IL6ST, KCTD2, ITPRIPL2,
SSR4, ORC5, TMUB2, EEF2K, GGA3, AXIN1, RETREG3, TAP1, ZNF394, COASY, PSME3IP1, LONRF1, CCNDBP1, CDC42SE1, ZNF707, TPP2, KIF3A, PPME1, MAPK3, RBM5, ENTPD6, GMPR2, GADD45GIP1, CPSF3, FRS2,
BRIP1, SLIRP, DENND5A, POLD4, MIER1, DNTTIP1, MICU3, MRPL30, NCDN, KBTBD7, SLC30A5, FLNB, PDRG1, TMEM69, PRORP, AHCTF1, THAP12, CDC42BPB, RHOQ, TPD52L2, NDUFB9, EIF3L, RSAD2, GAA, POLR1D,
ARK2N, MTRES1, PHF13, CARS1, NVL, SPRTN, RBM39, CNPY2, G6PC3, ZNF45, DXO, ZNF395, NOMO2, PCDHB16, ANP32A, KAT6A, PPTC7, EVPL, RDH10, BIRC6, PSMB3, SLC38A7, SIN3A, SHQ1, SLC61A1,
RFX5, ZNF282, TPI1, SLX4, GPAT4, RP11-87C12.2, CHMP6, EARS2, AMZ2, DFFA, ABAT, FAM220A, ZNF768, CS, GBP3, UCHL3, PSMG2, LASP1, ADPRS, GCAT, ALAD, PMVK, EFNA4, GAPDH, HACE1,
IFNA7, NPDC1, KIAA0232, ARFGEF3, RAC1, TRAFD1, NAT1, KIAA0040, SPOUT1, PCDHB14, CANT1, YIF1A, OSBPL2, ARFGAP2, BUD13, SMIM29, ECE2, YWHAG, CHCHD2, COQ5, NUDT3, COG6, BRD9, MARK3, RNF19A,
RMDN1, MCRIP2, NAGPA, ZSCAN21, PILRA, TAF9, EFNA1, SYNJ2BP, CDC20, SESN2, MED19, NDUFS2, DEXI, LCMT1, RPS10, TRIB1, GDAP1, VPS37A, CIAO2A, PHKB, H3C8, DHX33, PLEKHF2, SLC25A24, SLC25A5,
FLAD1, ELMO1, ANKS3, MAGEA5P, MRFAP1, CYBRD1, MEA1, GLMN, RIOX1, DPM1, TMEM120A, PTP4A3, COMMD7, RAB2A, PYHIN1, RRP36, SLC35E3, PXK, HECTD2, APBB2, CYSTM1, DEDD, THAP1, MTFR1, CCDC28A,
HLA-DQB2, MT2A, HSDL2, VEZT, ERO1A, AC010441.1, FCSK, KBTBD6, ITCH, SREK1IP1, MTMR3, TMEM161A, ATPAF2, WTAP, ABCF1, EWSR1, ZBED4, NUP43, ARID4A, CAV2, EMD, RSBN1, QRSL1, YTHDF1, CENPP,
TERF2IP, SRRM1, REV3L, AC012621.2, PSMB4, SEPTIN3, RP11-745O10.4, LRRC58, ICE1, TBC1D14, EMP2, SLC25A39, COLGALT1, UBQLN4, BAG1, UTP6, ABCB10, CRIPT, SYNGR3, C12orf43, YIF1B, ANKFY1, SKAP1, ZNF100, TMEM116,
MAPK9, GAMT, ZNF548, DORIP1, VTI1B, COX6C, DMAP1, TPD52L1, ZNF106, EIF3H, FBXO7, RBM23, TBCC, ARL6IP5, ASPN, DNAJB11, KRTAP4-2, G6PD, CDK9, UBN1, DENR, SLC45A4, ZNF627, SNX3, PNPT1,
RBBP4, GIMAP4, DDX49, NUBP2, TP53INP1, KRTAP4-9, AP1M2, NDUFS8, PSMD3, CTNNBL1, RHOD, RALA, EGLN1, PHF6, OAS1, NIN, TRIP11, LAMTOR1, CCNL2, AP3M2, DAP, DNAL1, SPATA33, VN1R1, NOL9,
H4C12, SFI1, GTF3A, YBX1, AKAP1, PRPF3, RAD51C, METTL23, SLC52A2, ARHGAP18, DPP7, DPY19L4, NEU1, SLC25A17, GSTM1, CSNK1D, MT1F, ABCD3, CPNE3, PIK3CA, ZNF823, RNF34, FAM120A, CEP250, EIF3I,
KIAA1143, ZNF397, CASC3, NF1, TBC1D24, H2AC15, GNRH1, CNOT10, NME2, ORAI3, NAPEPLD, DNAJA3, VMA12, REM2, CNOT1, HCP5, RTCB, HLA-DRA, NELFE, TMEM181, MRPS10, USP12, CREBZF, GRINA, MTG2,
CNEP1R1, RNF185, TDRKH, ENDOV, NRBP2, FBXL17, CANX, COPS4, TMEM138, PAQR4, CARD14, ENY2, TRAP1, MIMS1, NPAT, TMX2, NIP7, TNPO2, OGFOD3, PHF5A, PLPP5, SPOP, CEP131, AC093734.1, PIP4K2B,
NIPSNAP3A, SPCS1, BORCS7, SCYL3, CDK7, DGCR2, HBE1, MTMR4, NINJ1, GAB1, MRPL36, OTUD7B, ZNF623, MAD2L1BP, PHC3, EIF4ENIF1, RPS15, VPS35, WBP2, TUFM, NTHL1, TM7SF2, TFG, PACC1, CDK2,
FAM3A, PHACTR4, RAC3, ALG6, CCDC78, ZFAND1, RPL5, FAM193A, ZNF468, PRPF38A, ZNF738, DHRS13, C8orf58, HLA-DMB, TMEM200A, C1orf35, CRTC2, SNAPC1, TMEM256, SMIM19, C1orf52, TMEM184C, BTBD1, RNF187, NIPAL2,
SLC16A6, ZNF530, SLCO4A1, VAPA, FBXL16, SEMA3F, LSM14B, ELP4, AC005726.6, RNF115, ZNF565, ZNF91, EYA3, SNORA32, KLHL24, CFAP418, MEN1, GPN3, DDX59, VMA22, ADRM1, NUP153, CDC25A, RAPGEFL1, RABL6,
CLK2, CXXC5, BABAM1, N4BP1, YWHAZ, LRR1, ZNF174, NID2, AC022415.1, NEK9, ADAM9, RGL3, ERBB2, MRE11, ARNT, TAPT1, MAP1LC3B, FBXO45, SZT2, CIAO3, JAGN1, TMED9, CDAN1, MIR21, CTB-79E8.3,
PTDSS2, RAB25, SMYD3, ATP5PB, RP4-697K14.7, TEPSIN, SAMTOR, PLPBP, BFAR, MNAT1, LAMB2, DGCR6L, SUPV3L1, RALY, TMEM106B, C1orf198, GLI4, ZNRF1, MPND, SRP54, TCTA, OXA1L, NEDD8-MDP1, ALPP, PHIP,
UQCC1, CD2BP2, BCL9, TNIP2, HLA-DPB1, BPTF, SLC7A5, FMO4, MPV17, IGFALS, PRCP, RP11-446E9.1, FHIT, COPS7A, PMM1, SLC25A15, MORF4L2, COX6A1P2, FBXW9, DNAJB2, MIS12, VCP, PSMA5, RP11-173E2.1, FOXJ3,
MYO19, ACTR10, SPART, ZNF500, CLPX, RRP7A, NOL8, TRMT2A, MCRS1, SMAD3, SNORA63, BUD31, SAV1, NCOA6, TSPYL4, UBE2O, CSE1L, SFXN2, CACTIN, MFSD11, CMBL, SPATA2L, ANKRD40, CUTA, RHBDD3,
ALAS1, B4GALT5, EMC9, HS6ST1, MAIP1, SWAP70, DYM, BBLN, USP28, GNA11, TXNL4B, CAMLG, BYSL, PHF20L1, CA12, UBR7, PNPO, AC004258.1, ATP6V0B, EEF2, TRIP13, PSMG3, GON4L, VIPAS39, ISCA2,
NEDD8, LARP4, GLMP, KRTAP4-8, USP7, DCAF11, ADCK5, RP11-298C3.2, ARFGEF1, NGRN, ZHX2, GPX4, CAPN1, HMBS, HMOX2, TCEAL9, MKNK2, MSRA, NQO1, GSDMD, DCUN1D1, MLLT6, WBP11, TOM1L2, ITGAV,
BTN3A1, BGLAP, IFI35, RFC5, ZNF529, RXYLT1, RBL1, HOOK2, ZNF689, DDX1, ZNF703, R3HDM4, SPECC1L, ABCA3, COG2, GABARAPL2, PSME3, TTLL5, POLA2, ZHX1, SLC26A7, RPS17, VEZF1, LA16C-60G3.8, SPTSSA,
IFT54, UBR1, EIF2S2, IRF9, ZNF549, BCAP31, ZNF155, SH3BGRL2, SACK1F, CARD19, SRPK1, ZNF134, RSRC2, MRPL50, DDX17, SLC50A1, RNF146, PAK1IP1, IKBKB, PPM1G, FGFR1, TRADD, TMX1, PISD, EIF3B,
FCHO2, NUDT21, EDRF1, AAR2, ZNF680, CREBBP, PNMT, RAD9A, SUGT1, BMPR1A, ARHGAP42, CFAP184, RP11-658F2.8, FAF2, DDX5, ABHD15, FUT4, ZNF671, PREP, BCAS4, FBXL20, SLC35A2, HOXC10, ADGRG1, STX10,
BCAP29, CDK17, MRPL38, WAPL, VTA1, AFF4, GTF2A1, RDH11, AL121758.1, RNPS1, PPP4R2, L3MBTL2, SUCLG2, ANKRD28, GRHL1, SSR1, PAIP2, PTPRF, PSME2, SPRR3, GALNT6, HIVEP2, PCID2, LLGL2, CAPZA1,
SSU72, RAD17, TVP23C, LPAR5, RPS18, MAK16, TERF2, GFUS, MRPL15, STXBP2, SLC25A10, MTMR6, CCT5, MT1H, SSH3, KPNA6, CDK10, FYRD1, PPDPF, TMCC1, HEATR6, PUS3, MAPK14, H2BC6, SYNRG,
TCEA1, MRPL58, PAN3, SMG1, CPD, YIPF3, ENSA, KPNA4, SLC25A32, RUSC1, PGD, ZNF85, R3HCC1, HAUS3, HERPUD2, COX4I1, ZNF665, HOXB7, KCTD13, FAM174A, DCXR, CLIP1, LYPLAL1, ADAM15, TRAPPC6B,
SUOX, ZZEF1, MRPS23, KLHDC2, WASHC5, RWDD1, GOLGA4, ZFYVE21, MAML1, CTBS, SHOC2, FAM222A, CHD4, PGAP6, RFNG, POLR2K, CDK5RAP3, TTYH3, DLGAP4, SCARNA15, LXN, KIF22, MRPS16, AC022415.5, LCMT2,
UBP1, TMC5, ARL16, BMERB1, SSNA1, ILRUN, HLA-C, TXLNA, CKAP4, EBAG9, ZNF420, PKP3, SLC23A1, BTF3L4, FBXO21, AGT, EAPP, DHRS11, AP3D1, RPN2, HACD2, FZD6, SEC63, NELFA, INTS13,
MED1, PPIL1, SEC23IP, ELF2, DUSP3, SART1, ACIN1, IRAK1BP1, CERS4, COG7, CTSA, ECH1, PLEKHA1, ARF6, KIF2C, RCBTB1, MED26, KRR1, UQCRC1, ASCC3, AOAH, MAP4K5, IRF3, GINS2, RABIF,
INO80E, ZFYVE28, ADHFE1, LRRC8D, TENT2, CNP, IAH1, LTB, SP1, KCTD6, WDR36, KIR2DL1, SDHAF2, FAM234B, LDLRAP1, DDHD1, RAB11FIP1, MCMBP, TMEM176B, C11orf58, MAPKAPK5, JMJD8, KIF13B, KIR3DS1, RTL10,
WDR6, KLHL22, NAA16, SUPT4H1, SLC38A9, MST1, SMU1, PTGR2, TIMM17B, SUZ12, ZNF274, DNAJC14, DAD1, RAB17, POLB, NR2F6, HEBP1, MRPS35, NBR1, DCTN1, SLC25A11, CLNS1A, TNRC6B, ZNF443, RAD21,
ZNF566, HOXB2, RPL24, INTS4, C14orf119, GMFB, RAB5B, RPAP2, FBXO16, AKAP10, MAPK15, ERAL1, DUSP14, COA3, BCLAF1, ATG5, SART3, FADD, DCST2, ZGPAT, GGH, C5orf24, HTT, PROSER2, CEBPG,
ESRP1, WWP1, VDAC1, THRSP, MCF2L, TRIM8, TOMM20, OAZ1, SNW1, RP11-512M8.5, GOLGA2, KMT5A, H3-3B, ATPSCKMT, ADSS2, PPP1R9B, NAA38, SECTM1, ANKRD13D, LAPTM4B, NMD3, TRABD, GRTP1, AARS1, XYLT2,
PPIH, ABCF3, GJC1, COX20, PCMTD1, AIDA, RPRD1B, SLC48A1, ARFGEF2, CTDNEP1, KAT2A, MIS18BP1, H4C8, MRPS28, KCTD5, HYPK, ACTL6A, TP53, SRP68, ABCC1, NME4, ANKRD39, CNST, INTS6, PYCR2,
BRF2, GPRASP2, NAT14, GABARAP, KDELR2, CDKN3, CUL4B, MDH1, STEAP2, DPM3, ABRAXAS1, FAS, CCNF, RPS15A, PSAP, GMEB2, ANXA7, CCND3, SLC26A11, MTDH, TOPORS, IKZF5, PFKFB4, ARHGAP30, DERL1,
CCDC117, TRIM35, ABHD14A, ZNF253, AMMECR1L, SP2, TWF1, NSMAF, TMEM79, DNASE1L2, AKT1, TBC1D32, MIER3, POGZ, APIP, CAB39L, ZNF664, FHIP2A, ALKBH6, DSP, TRIP4, ARL8A, SUN2, FBXO30, CEP192,
MBD4, RNF141, NSMCE1, CES2, EPHX1, TGIF2, PCLAF, CERT1, SNX7, GSPT1, NOD2, VDAC3, PEX2, SAR1B, TMEM123, SNORA20, UBE2B, WDR59, MED21, SEH1L, CWF19L2, CFL1, NBN, HSPA4, SNORD22,
DCAF7, VPS25, ARMCX6, ZCCHC14, GATD1, DYNLRB1, NKIRAS2, MFSD1, ZNF146, PTPRCAP, SNRPF, SLC44A3, TMEM41B, LUC7L3, PGLS, MFAP3, PSMD7, TRAPPC4, METTL2A, PPP1R16A, E2F5, MCAT, TRPT1, CYB561, SMG5,
MRPS7, REC8, WNK4, FAU, UBE2G1, MAP4K2, TTC39C, MSTO1, OCLN, IFIT3, TTC19, GPBP1, MAL2, GTPBP1, SFMBT1, P4HTM, VCPIP1, SNORA72, HEMK1, GHDC, CUEDC2, GSR, ZNF222, RUFY1, CRLF3,
RAB29, KLF16, HAGHL, H2AC8, AC012100.1, MAPK1IP1L, PALB2, NOP14, IPO8, APPBP2, MUC1, GP6, SEC16A, SETD7, MED13, PIGH, TCAP, IQCK, SLC35A3, DDA1, KAT7, TRAF4, PPFIA1, KPNA3, PRR15L,
NCOA2, PYCR3, LZTR1, TMEM63C, TNFRSF10B, PABPN1, ANO6, AFG3L2, PRKAR1A, PCM1, JPH1, AIF1L, TMEM125, RAB40C, PGM1, TIA1, ANKRD52, CFDP1, BRD1, TOP1MT, SLC25A20, SERF1A, STAG2, STAT5B, KMT2E,
GEMIN2, MAP1LC3A, CENPT, ARHGEF7, HDAC1, LIMK2, SPATA7, GBA1, SAP18, NLRC5, DNALI1, PALS1, MASP2, TCEAL4, SLC10A3, TAF5L, TMEM170A, DHTKD1, VAV3, MLH1, HPCAL1, GFM2, SCARA3, DYNLL1, DPAGT1,
TSR3, STT3A, ATP13A2, EIF4A3, LUC7L2, CDIPT, ZNF410, NR2C2AP, ARF1, MRPL37, PRKCD, MAP1S, QARS, JADE2, KTN1, GAPVD1, THAP5, CASP8AP2, SEC23B, HNRNPU, SUSD4, ZBTB18, EXOC5, ANKHD1-EIF4EBP3, SEC14L1,
CRK, NBPF15, POFUT4, SMARCD2, GALNT10, HSP90AA1, RMDN3, ZNF93, DERL2, ATP2A2, DNAJC19, SMYD4, NEK4, GALC, TGS1, DLGAP5, UFC1, CD276, IFNA1, MIR939, HID1, NRM, SNX11, ASPH, ACER3,
YY1AP1, NCR1, ZNF558, PDSS2, CITED2, MSH6, GIN1, TAF7, RBM17, NSD2, FIZ1, NIPSNAP2, HACL1, ZFTRAF1, GPAA1, CUL5, UHMK1, CRNKL1, MX2, H2BC8, GOLPH3L, WFS1, TP53INP2, NDUFB10, ELF1,
MIR22HG, SYCP2, LSM14A, ODF2, ELOC, SS18L1, GIMAP8, PSMB5, LIPA, REXO2, WDR82, RRP9, H2BC21, ZDHHC16, IFRD2, MYG1, ZMYM4, ZNF493, C9orf72, SAC3D1, RRP1B, RHPN1-AS1, RAB26, MIEF2, CMTR2,
TTLL1, PNPLA6, ROGDI, NEURL2, HLA-F, CDC50B, NARS2, TOB2, CLASP2, SLC25A19, ACY1, SLC39A9, MLF2, MRPL27, CYBC1, CAD, SARS1, EXOSC10, C17orf75, GPR137, CWC27, MVB12A, DMXL2, MEAF6, PPP2CB,
TFB2M, SOCS5, STXBP3, SMC4, ARL3, TOB1, PICALM, TYK2, HGH1, SEMA4C, RHBDF2, ADCK1, CORO7, USP22, RPS25, DHPS, CABLES2, ATP6AP1, SRM, MRPS34, HTN3, HIC2, CSNK1E, ITPKB, CSNK2A2,
RSAD1, VWA8, PSME1, UBE2A, SLC39A4, CDS1, NIPSNAP1, ZC3H10, NMRAL1, IFIT5, NCOA3, XXBAC-BPG246D15.9, UBALD1, SLC25A38, COQ2, POMT2, ORC2, ZNF625, TMEM50A, MTCH1, AURKAIP1, NHSL1, HLA-DOA, TM9SF4, ELOA,
EI24, KICS2, ATP5IF1, ITPKC, FARS2, ACBD6, CYTH1, GIMAP7, DHX40, FAM219B, ATAD2, GPATCH2, PRDX2, H2AX, ANAPC2, SHARPIN, ELP3, TMEM126B, POLR2F, GRB2, WAC, NAA60, GBP1, BSPRY, EXOSC1,
CHRNB1, COQ7, GPS1, PABPC1, PUS7, MBD3, XPO6, TNPO3, TRAM1, BAG5, SIAE, STAU1, ZNF585A, PACS2, ZNF706, HOXC4, SLC25A46, ANKRD12, MRPL14, IP6K2, SLC25A12, MSRB1, RP11-468E2.1, DCP1B, CAPN7,
AQP11, SNX1, DCLRE1C, POLR3H, GPX1P1, LYPLA1, NEK2, PRR13, SCAMP2, NUP133, PCDHB11, GSTZ1, ZDHHC7, TEX14, PCDHB9, ELP6, CEP57, DYNC1LI2, GUK1, TCF20, KLHL12, ZNF610, SRSF9, KLC1, FBXL6,
SLC25A36, ZNF652, EIF4G1, NUP107, SNAP47, RHPN1, PSMD8, TMEM126A, MTRF1, HNRNPL, LACTB2, KIAA1671, KHDC4, GCH1, DNAJC7, NAA30, ACOX2, CDK2AP2, MRTFA, NIF3L1, PTPN18, ZFP91, ARV1, RAB35, PSMD2,
PRDM2, TP53BP2, DESI1, TSLIG3A, PTPA, FBH1, PYCR1, GET3, ATE1, ZNF271P, MTA1, TMEM65, ZBTB24, MAN2B2, METTL8, FAAP100, PAK4, NARS1, SDE2, SERBP1, PAAF1, PSEN1, LRPAP1, CCSAP, USP4,
CLDN4, CGRRF1, MPDU1, MED20, BEX4, HIPK1, IFIT2, MED9, CLCN7, PCK2, RALBP1, ATP6V1D, AMT, NAXD, SNU13, WDR83OS, ABHD4, ZNF226, CPSF6, DDX50, SHISA5, PPM1A, UBE2V2, PMF1, KIAA1191,
CD1E, DLG1, MEF2A, LRRC45, IPO4, POLE3, ATP6V0C, SKP1, HECA, AKAP11, SPNS1, COG4, ARPC5, ZNF384, VPS72, DKC1, ANTKMT, TENT4A, ELMO3, XPR1, FKBP2, PDPR, RSRC1, ZFAND6, FANCE,
SSR2, MTMR2, TTC9C, BSCL2, ZC3H14, TSNAX, HOXA7, NBR2, RFXANK, SLC2A3, EXOSC8, POLR3C, CCND1, CABLES1, NAA10, ASPSCR1, KIF3B, ZNF256, SELENOH, ZC3H18, H3C10, FDPS, RND2, DLD, RRS1,
DENND10, MAP3K13, TIMM9, SNX27, ATP6V0A1, LAGE3, C6orf136, ZC3H13, CWC25, LIG4, LRFN4, CCS, MRPL48, KIFBP, NFIC, KLRD1, SRP9, ATP5F1E, RNF13, DNAJA1, TUBGCP3, RGMB, NT5C3B, MAGEF1, RIC1,
CHMP5, TADA2B, CAPN2, LAMP2, GP1BB, MROH1, FANCA, SDHD, PLEKHH3, TRUB1, FANCG, ZBTB10, HDAC2, AHSA1, MRPL45, WSB2, SLC35E1, DNTTIP2, PCDHB4, DCP1A, CRYZL1, TRAK2, DZANK1, RDX, TARDBP,
CSN2, MON1B, HSPE1, ZNF687, ABHD11, SLC26A6, EIF1AD, TNRC18, SAMM50, MTARC2, MITD1, COQ6, MT1X, NPLOC4, BCKDK, CEP20, NCBP3, OSBPL1A, GDI1, OSBPL9, PDIA6, LINS1, MRPL55, MR1, ACLY,
ZNF217, ADAR, TM2D2, DUSP4, CAMSAP3, JPT2, ZNF24, TSEN54, ALYREF, SRCAP, CCNC, SRSF1, TAF8, RNF43, HAX1, MRPS17, PAK1, IL7, LPGAT1, SGPP1, POLE2, ODR4, ESRRA, NDUFB5, WBP4,
RCL1, RHOBTB2, ACAT1, JKAMP, BSDC1, DNASE1L1, HAT1, USP38, NDRG3, MAP2K2, DTX3L, FNTA, GALNS, RHBDD2, ATP5F1A, TBK1, PLXNA3, FAM171A1, ZNF107, MTBP, ZNF770, KEAP1, ASAH1, NKRF, TK1,
UPRT, CELF6, AC093323.3, VWA5A, OAZ2, FMNL2, NME6, SLC9A6, RFWD3, HIP1R, STK3, SMPD2, PIGB, PIK3C3, NAGS, MTHFR, EEF1D, GLCE, GMCL1, CCDC125, MSH2, HEATR5A, CYB561D1, C1orf50, NPEPL1,
MAP7, UTP18, AMDHD2, TUBG2, PCDHB10, EIF2B5, NHSL3, MCTS1, H2BC10, PUF60, SNORA21, DAXX, MARCKSL1, GLTP, HMBOX1, P4HB, SMG8, PNPLA8, PRUNE1, PANX1, CYC1, APRT, TYW5, CHML, CRYBG1,
GIMAP2, COQ8A, HSD17B1, ABHD14B, NIT1, ZDHHC8, PDPK1, PEX11B, SLC30A6, ZNF875, ACADM, LEMD2, RSL24D1, RCOR1, MKS1, PSD3, TMEM260, STRA13, CDCA5, ZC3H3, TIPE1, YEATS4, CTBP2, PRDX4, SNAPC5,
FTO, FBXO28, SPAG7, GDPD1, NAGA, MOB4, RAB13, HIGD1A, UBE2N, ARMCX2, PRPF39, H6PD, RB1, ATP5PO, IFNA17, SCUBE2, PTPN23, PLXNB1, RPA1, CLCC1, YPEL3, CDC50A, AUP1, HACD3, BRMS1,
SEPHS2, SCGB1D2, YRDC, RPS29, MTIF2, ENDOD1, ANKRD46, BECN1, KPNA1, RAB11FIP4, CDC27, GBP5, TRIM37, POLR2E, RPUSD3, PHLPP2, ZNF700, TSPAN17, HOOK3, RAD23A, TTC13, LIPT1, KIAA0319L, UQCC2, RPS6KB1,
CCDC25, BOD1, RP11-80H18.3, NELFCD, SNX5, PUS1, AP2M1, ZNF430, OAS2, TJAP1, ZNFX1, RP11-700P18.1, TMEM59, RCOR3, ACP6, RNF111, AL050321.1, HOXC8, MYO18A, AP1M1, ZNF14, RTRAF, ACSF2, WDR24, NDUFB1,
SERTAD3, CCDC174, IER3IP1, MARK2, MRPS21, MARCKS, AP5M1, TMED4, PGPEP1, OGFR, BLTP3A, MAN1B1, DDR1, H2BC14, ZDHHC12, CNOT7, KDM3B, FBXO34, CRYZ, MARVELD2, DVL3, NFS1, MSL1, SMPDL3A, EIF3G,
PCDHB6, KCTD11, MTMR9, C1orf122, ACOT4, BUD23, HIRIP3, CDH1, HMGA1, SRCIN1, MRPL28, PEDS1, PPARD, NTAN1, PTPN1, GAS2L1, FCAR, SCCPDH, ABRACL, POLR1C, HOXC11, NHERF1, THAP7, NFATC3, GPHN,
SRPK3, MGME1, KLHDC10, GCLM, SPSB2, C1orf216, EIF2B4, SFRP4, PGLYRP4, RBPMS, PA2G4, TRAK1, HSD17B4, DCAF1
